Organism: Mus musculus
Source: miEAA, miRTarBase mature

microRNAs (1):
- mmu-miR-188-5p

microRNA set: Fam46d
